Organism: Rattus norvegicus
Source: Gene Ontology annotations
Aspect: cellular component
Evidence codes: ISO sequence orthology; ISS sequence or structural similarity

Genes annotated directly (1):
- Cd74 (CD74 molecule): part of, ISS; ISO

GO term: NOS2-CD74 complex
A protein complex comprising nitric oxide synthase 2 and CD74. This stable complex formation is thought to prevent CD74 degradation by caspases.
Identifier: GO:0035693
Parent terms: is a protein-containing complex
